Set: KDM1A (part 3 of 3)
Species: Homo sapiens
Database: Harmonizome dataset ENCODE Transcription Factor Targets
Description: lysine (K)-specific demethylase 1A. This gene encodes a nuclear protein containing a SWIRM domain, a FAD-binding motif, and an amine oxidase domain. This protein is a component of several histone deacetylase complexes, though it silences genes by functioning as a histone demethylase. Alternative splicing results in multiple transcript variants. [provided by RefSeq, Apr 2009] (NCBI Entrez Gene Database, 23028)
Link: http://www.ncbi.nlm.nih.gov/gene/23028
Set type: transcription factor
Association: target gene-transcription factor associations by binding of transcription factor near transcription start site of gene
Measurement: transcription factor DNA-binding by ChIP-seq

Genes, continued:
CBR3, HTR6, FAM131A, NOP58, PWWP2A, GLO1, PMF1-BGLAP, TRAPPC8, NCR1, MPRIP, H4C9, APRT, HMGN2, PLP2, GORAB, SRSF7, SPMIP3, MIR3064, IL10, MAU2, FCHSD1, H1-10-AS1, MIR21, HECTD1, TALDO1,
U2AF2, LINC00273, EP400P1, PRORP, LAMC3, PSIP1, ELAVL3, AASDHPPT, CEP43, SLC26A4, CHRD, PYROXD2, NEFH, TPR, ZNF500, TTC38, GBA1, NIN, DSG2, RSL24D1, NOP2, PDGFRB, TTC4, HEMGN, CDC42,
HFM1, CASP2, TCEAL1, EML2, APC2, PINK1, FSAF1, MAPK7, HMBOX1, RTN4IP1, TPX2, NPC1, GNB1, EIF2AK4, CFAP20, LARP4, FBXW5, OR2T1, IQGAP1, MED13L, COL6A4P1, MORN5, MICU1, HDLBP, YBEY,
RASGRP2, LHX3, HDAC6, SUPV3L1, SRSF4, SARAF, AZI2, MAD2L2, CYP3A5, B9D1, SNORD38B, SNX18, SUN2, JKAMP, BBIP1, KDM6A, LRRC8D, GDPD5, NUP62, SOD2, MIR4513, NOA1, BRWD3, ASXL1, CUX1,
RABIF, MAP2K1, SNORA37, PKN1, GFI1B, MMUT, EMC4, FKBP2, ANKRD39, SPATC1L, CTSH, REM2, ZNF148, SEC63, C5orf24, UTP3, IMPA2, FBXO21, CRTC3, LYPLAL1, VSTM4, TMTC3, SGPP1, PPP3R1, NTAN1,
NAE1, CASP10, PPP2CA, SEMA6B, ATP8B3, GCKR, RBM14, PXT1, THOC2, CLDN6, IREB2, CEP295, LYVE1, PBLD, CLDND1, CCRL2, DZIP3, SF3B5, STKLD1, TUFM, FKBP4, TEP1, EFR3A, TMSB10, GPER1,
HELQ, RMC1, SLC2A1, LMNB1, RBM3, USP32, ACAP3, LAMC1, SART3, ZFAND5, FKBP9, OBSL1, TMEM60, METAP1D, BRMS1L, PTK2, MIR3178, ZNRD2, RBM42, PLEKHA3, CNPY3, NT5C2, PIK3CG, SRSF1, H3C11,
PLS1, AFG2B, FBXL13, FAM234A, ROPN1L, PPP2CB, PLPPR3, CDCA2, C1orf54, GPAT4, PASK, ABHD17B, NUDT14, SNORD44, MAPKAPK5, NDRG3, PKNOX1, CEBPE, HNRNPM, CACNB3, AKIP1, AGL, CCDC134, AP1S1, TTI2,
CNNM2, RPP38-DT, SVIP, PLCD3, SS18, APOBEC3D, VPS33A, IDH1, IMP4, MYRF, MIR3125, ZNF449, SAMM50, RAB1A, IRF2, TMEM51, EFNA1, ANXA2, LSM4, PKDCC, PARD3, SYT5, TCP1, TTC9B, EPS15L1,
ZBTB21, GTF2A1, ERCC6L2, HAT1, FUT7, CCNH, DUSP22, RIC1, STX1A, LSM3, CLUL1, MAN2A2, ZNF696, MIR4256, MIR1284, SACK1H, UBA5, HACD1, CEL, FLNA, USP13, SSR4P1, COX7A2L, POLR1B, HAPSTR1,
PPP1R2, KIAA1549, FAM241B, MIR4766, CTTNBP2, PCCA, SBK3, EXOSC4, FBXL15, LOC100335030, C6orf141, ANKRD18DP, LOC81691, MIR620, TFDP2, STUB1, GOLPH3L, REEP5, AIRIM, CREBRF, CYTH1, TRPC4AP, DCTN6, PEX7, AHSA2P,
TEX9, PRKCE, ZKSCAN8, CAB39L, CIRSR, ITGB8, DLG1, ZNF41, RANBP9, FAM227B, SHOX2, MTRR, CBS, KYAT3, NUDCD1, ZNF770, RWDD2B, GMPR, OPHN1, PITPNC1, DORIP1, NDUFA12, ERLIN2, PRIMPOL, DNASE1L1,
SNX17, EPS8L1, STK16, WDR3, GYPC, TAGLN2, LOC283693, ARSK, ZEB1-AS1, VSIG10, POLR3E, TIGD4, PDSS2, XYLB, HMGB2, PDZK1, DRC7, PPP2R2A, LTN1, FAM167B, LGR4, CFAP184, CDR2L, RPP25L, RPP40,
BLCAP, CSF3R, VKORC1, HEY2, THEM6, GALNT11, CPSF3, DYNC1H1, FARP2, SART1, CDIN1, DANCR, RNF7, CDK19, CERCAM, LYN, FHOD1, TINAGL1, DNA2, NDUFAF4, MIB1, ACSL6, UBP1, METTL23, FUCA2,
SHPRH, BRAF, STAU1, RCN2, FUS, MIR3648-1, FAM133B, AGO1, ALDH1A2, GRIK1, EIF2S3, GFRA3, ARL2, CPSF6, SFXN3, TMEM69, SELENOT, PERP, CASKIN1, RPUSD1, CCSAP, CA8, BCDIN3D, CCDC90B, GMFB,
SLC49A4, FGFR1OP2, MAP3K12, MME, ZFP36, TTC5, ANP32B, TEAD2, AKR1E2, ID2, CSPP1, ATP6V1G2, LPCAT1, LRRC47, UBXN11, TCEAL8, LYZL6, C8orf44-SGK3, CD276, ZNF555, KCMF1, LRPPRC, USP33, SLEAR, FANCC,
ZBTB42, NDUFAF2, UNC13D, RLF, SRRD, APLNR, SLC46A3, SNPH, NFATC4, TSPYL1, BUD13, PRPSAP2, WDR91, RAPGEF1, NT5DC2, CRABP2, MIF4GD, TMEM74B, GGA1, NIBAN2, ATP13A2, DCAF8, CHAF1B, TSPAN13, TRPC1,
MOB2, MICAL2, PGAP3, ZCCHC24, LOC100128682, GBF1, ACY1, LBR, SLC1A4, RMRP, TRIM38, CACNA1S, HPS3, NUDT21, CDCA4, ZNF436, PIR, MPV17L2, RAB11FIP5, DNAJC27-AS1, HEPH, UBE2W, PTGR3, HIGD1A, CYBRD1,
TMEM65, ERBB3, STK35, SND1, CFDP1, SEC13, DNAJC9-AS1, DOP1A, HSP90AA1, SYCP2L, POC1A, PIP5K1B, EPB41L5, AUP1, FGF9, SNRNP40, ANKRD33, RPL14, SRRM2, LCTL, KRT15, GPATCH2L, ACVR1, SCYL2, COL18A1,
COA1, DPAGT1, ZNF740, MDK, SLC52A2, STX17, ATP6V1G1, SNX6, NOL11, LRRC58, CAST, MROH6, NRBP1, SWT1, HPD, SLC23A1, HBS1L, ZNF546, RNF122, HDAC3, KMT5C, SFI1, LCK, STRA6, NDUFV1,
MCM3, KRT8, DYNLRB1, BTN3A3, LEO1, SAE1, PTTG1IP, SLC33A1, TMEM237, CDK9, RAB18, NFXL1, STK11, BOD1, TEX30, POLR2D, ALOX5, MYORG, CYP17A1, POLG2, TLCD1, UBXN8, CTTNBP2NL, RSBN1L, KCTD20,
ANKHD1-EIF4EBP3, HLA-E, SCRN3, RFX1, SNUPN, NDUFS7, CLIC4, TMEM59, NUP43, MIR3652, UTP25, GARS1, EHF, ZNF444, CLK1, GTPBP10, IFT70B, ZNF77, TRMT11, TEX10, S100PBP, ACAA2, LETMD1, SMAP1, SLC45A3,
PFN4, CR1L, PCF11, LOC100499484, KCNQ5, C1orf53, CHAMP1, NABP2, ZSCAN2, RGL1, VPS36, STK38L, RPL37, LMO2, ZNF653, DOLK, TTC21B, RBBP6, ZNF687, PPHLN1, RRP1, FZD3, DBF4B, SMC6, NAPA,
ANKRD13B, USP9X, POLR1D, NEAT1, L3HYPDH, NUP205, INTS15, APOOL, DNAJC16, CAPN7, PPP1R16B, CAND1, HDHD5-AS1, DUSP5, FPGS, TUBD1, CHCHD2, SERF2-C15ORF63, UBE2N, BRMS1, CLIP2, FOXJ3, FHIP2B, RPLP1, OSTC,
PNN, ATF5, ZCCHC12, LOC100288846, ADD2, PPME1, SH3GLB1, VGLL4, SIPA1, GNG8, LRIG2, EMSY, BEND6, PLXDC1, CDKN1A, DHX30, STAR, RRAGB, ARHGEF6, HEATR1, EIF1B, RFK, TMEM219, RBPMS2, DDX46,
GNG12, POLI, MADD, MIR4638, ABCA5, RAP2B, LINC00114, TMEM167A, BRD9, TMEM37, UBE2D2, HNRNPUL2, ANG, CUTC, DIAPH1, PSMB1, COLEC11, RAP1B, RIMOC1, CLCN3, ZNF697, STXBP4, QTMAN, RFC2, CHMP2A,
C6orf89, PAXBP1-AS1, SECISBP2, FOXK1, TYROBP, YWHAE, SLC25A18, PCNX1, NCR3LG1, DCLRE1B, EHD2, CNOT6L, MIR4761, PPP1R14D, FUCA1, SLC61A1, ADA, KAT5, HIP1, BLOC1S6, RAD51, MEAK7, SPEN, LIMA1, JRKL,
POU2F1, HERC3, KRABD5, ZNF263, CCDC169, RPAP1, ACKR2, STRA8, SIPA1L3, VPS37D, MIR7-3, PLA2G4F, SNORD1B, COL7A1, ZNF419, ACAD10, CRY2, NUP188, CYCS, C19orf53, TMED3, ASIC4, PSMC2, OSER1, DOT1L,
MRFAP1, CTSA, ZNF143, NUTF2, SDHAP2, USP40, SNORD96B, ZNF821, FRS2, MAP7D1, NIBAN1, CACTIN-AS1, MIR4664, SKIDA1, KBTBD3, ATP5MC2, CTNNBIP1, FCGR2A, UBAP2, HERPUD1, POMT2, ARHGEF40, NFX1, TCP11L2, C21orf58,
CAPN5, NUP107, CENPK, TRIM59, CCNL1, S100B, FASTKD1, MIR3191, TMEM97, SDSL, ART5, ADCY4, CFH, SLC20A1, SUMO2, CCDC24, PJVK, APOC4-APOC2, SF3B4, ZNF33B, LOC284023, IER3, TBPL1, GAN, HDAC8,
METAP2, MIR4741, APBA3, SOX7, NKAP, SRM, MIR4687, NSMAF, SFRP5, PEDS1-UBE2V1, DIRAS1, ABCF3, RFXANK, PARP6, MIR4322, ZBTB47, LGALS1, CAB39, AXL, ZNF69, DCBLD1, PMPCB, DHPS, NAA16, ZNF25,
ARPC1B, BIRC6, GOLGA7, PKP4, TJAP1, RBM4, RAB11FIP1, PRDX6, ATRAID, TMEM64, ETFRF1, ZDHHC20, PLPP5, SRSF5, ATAD2, AKAP14, NUCKS1, VPS18, SZRD1, TRIM33, STIM2, GALK2, DUSP8, MIR4461, PODNL1,
THAP1, SENP5, KRT77, PIN1, POP4, PAK2, RHOC, ERF, EPB42, ARL6IP6, EMC2, EMC3, TMEM63B, RBMXL1, ZNF276, HGSNAT, SNORA14A, LOC100289495, MIR4252, PIGH, MRPS5, PRKCQ, WDR45B, SLF1, CLTCL1,
TXNDC11, ATP6V1H, PDE6D, CTNNA1, TSC2, PDXDC1, KIAA0040, TM2D3, SCRT1, FUT2BP, LOC727710, ZNF215, LSR, AGK, SLC12A6, RFESD, NUP54, WNT1, TIMM44, PDE4A, SERPINF1, FXYD3, GRIP2, LRSAM1, VPS37B,
FOXA3, SURF4, YTHDF1, DDX6, SAP30L, SNX30, ZNF398, CCDC110, MIR760, PIDD1, MIR638, CCN5, ERRFI1, SELENOH, TMIGD2, C19orf33, CIPC, RNF217, SUSD4, ENOX2, SPATS2L, PALM3, SLC26A2, TFEB, SCAP,
HNRNPL, MYL6B, IGF2BP3, FN3K, AASDH, ANP32A, PES1, POLR2B, POMT1, MYO9B, PLD1, TECPR2, PDZD7, TRIM37, NTAQ1, SMIM29, TFDP1, DYNC1I2, NARS2, MIR194-1, TGIF2-RAB5IF, HYCC1, SLC16A5, IGFLR1, H4C12,
SLC9A6, CARD9, PAX6, PDP1, LOC100507053, SCMH1, MIR205HG, MRPS35, NFIX, KLF10, MLF2, DDIT3, RPN2, UFL1, ZFP64, BMI1, FAM161A, MKNK1, ST3GAL2, MRGBP, FAAP20, TMEM62, FRK, DNAJC10, THUMPD2,
HSPA8, GALT, MICOS13, DDX21, UEVLD, ARCN1, SNORA9, INPP5E, SCN9A, MYLIP, MCUR1, VOPP1, NCAPG2, TUBB2A, ZKSCAN5, PRKCSH, MIR4707, C5orf15, SYNGR2, AP4E1, JAK1, EREG, DBNL, FBXL9P, POLR3A,
COQ6, TSNAX, RPL35, ZCCHC4, TTI1, SLC18A2, SNAI2, CAMTA1, SURF6, DNASE2, CLEC2B, TANGO6, EXOSC7, ILKAP, TYMS, KAZALD1, RHBDF2, TMEM120A, ATP2A2, GNA13, PANK3, RIIAD1, FASTKD3, DCAF11, FBLIM1,
NFIL3, NEURL4, ZBTB25, NAAA, AHNAK, SKIC3, FRRS1, PAXBP1, ZNF629, SLC20A2, TMEM51-AS1, SRA1, ANAPC4, N4BP1, FBXO22, MIR4529, LRRC8A, ETFDH, HES7, LRP6, ZNF473, OR6B1, ABCC13, NXPH3, LOC286059,
CLDN12, NDUFS8, HCFC1R1, IBTK, IFT81, MAPKBP1, SNHG12, GATA1, MFGE8, USP37, IFNGR1, C6orf120, TIMM8A, SEC61A2, ETV6, PDIK1L, HBD, MIR144, GSC2, PPP1R7, MPC1, TARS3, MAP3K1, SNORD46, MBD5,
STRIP1, RCOR1, SLC7A14, MEMO1, SLC2A12, ZNF12, CELF5, ABCC3, IER3IP1, ZMYM3, RIF1, SKA3, SDHD, ACTN1, MGRN1, MYO1C, PRAM1, CC2D1B, TIMM8B, TDP1, NIPA2, RPS6KA3, SAT2, ABTB2, PRRT3,
CRAT, PITPNA, ASB8, SHC2, PLBD2, CCDC171, LOC100270746, DCAF1, CCT5, CHD4, HSPA13, USP25, TUBGCP3, LINC00324, LOC100507217, SPART-AS1, ZNF354B, COL16A1, CHD8, ZNF718, PAFAH2, RNF213, AXDND1, AMOTL1, ERAP1,
EVI5L, PRR13, PSRC1, CENPQ, PAIP2, SIGLECL1, CCAR1, ADGRL1, ATL2, UBXN2B, GADD45G, SUSD3, RPS6KA4, CUTA, SNORD42B, TRA2A, SLC26A1, MLXIPL, NAT9, SPOPL, ZNF526, RNF135, CAMK1, MAFF, PLEKHA4,
CDR2, BABAM2, PLAUR, URB1, HKDC1, SETD6, ANKRD13C, BORCS7-ASMT, PRCP, KATNB1, CCNB1, HERC4, UBE2R2, GSTK1, SMIM13, PTPA, LY96, CENATAC, SNORA62, ZBTB45, RCBTB1, VTRNA1-3, AIRE, MIR4648, SWSAP1,
ZNF83, JAG1, CEND1, GORASP2, PIP4K2A, PALB2, SAT1, NEDD1, HRC, SNORA74B, EPG5, CMBL, FCHSD2, TGM2, HPF1, SND1-IT1, SEPTIN2, TPGS1, PAAF1, SPIN3, SCFD1, PCGF5, ARPC4, MIR4442, CASC3,
ZMYM1, ABCB10, ZNF580, CLCC1, NUDT4, SYT11, CCSER2, PHLDB1, SLC30A9, RALGDS, DSTYK, RAB21, RPA2, MYCBP2, R3HDM4, SRCIN1, DNAJC7, MIR3175, MOCS2, GTF2H5, SUN1, SNORD1C, DNAJB5, CHAC1, RHBDF1,
ESCO2, EZR, DNAH2, VPS13B, NOB1, TMEM44, CELA3B, CDC42EP2, PARN, TAFAZZIN, ZBTB17, PRPS1, ZBTB11, TAOK3, SHISA4, ZDHHC7, OFD1, BARD1, LOC100130093, DHFR2, PLGRKT, CDKN2D, SRSF8, IGF2R, CSE1L,
ATL3, SHMT1, SPRYD3, ZC3H7A, TSEN15, RNGTT, TBC1D5, IFITM1, RCOR3, ATG4D, LOC339807, AJUBA, TMEM277P, NR4A1, VPS9D1, ITGA3, PET117, SOCS2, RBM22, RNF207, SYK, OGFOD3, HDAC1, PDLIM5, PCBD1,
PTBP3, GNAI3, ZFAND2B, KIF26B, SLC5A11, EMC8, MSI2, GPI, PLIN5, ZNHIT6, NSL1, TRIM14, ARMC10, ZNF561, MIR3677, PABPC1L, PPP1R3B, SGTB, PRSS16, STRIP2, CYP4F3, ELOVL6, SNORA81, FKBP8, ZFP41,
VPS37C, RPL12, ATP5MC1, CCDC121, CCNT2, TMEM168, SEC24B, GULP1, FAM168A, GPALPP1, CYP2R1, TMEM156, RIPOR1, GRM8, PPP1R3D, SSH2, CD52, PNISR, RILP, IGDCC4, HADHB, RAB32, ATG7, LOC150776, AGO4,
RAB34, MANBA, FDFT1, GAS5, INTS9, MIR3960, PDE9A, CUL7, PRKCI, PHF19, VPS13C, YPEL4, NES, ZBTB8A, MCM3AP, SLC1A5, VAMP2, ANKRD49, AQP8, FUNDC2, DUSP11, ZNF507, CCR10, CEP250, TRAPPC6A,
ZNF746, MOB4, LOC100507557, KPNA5, MIR4683, RRAD, NAV1, ARHGAP17, WDR35, LOC728752, GALNT6, AP3S1, RALGAPB, CYBA, ZNF266, PTEN, CLASRP, DARS2, TMBIM1, TUT7, ACER3, SPMIP6, DDX20, ACD, RAET1K,
PNMA1, MIR1281, SPTLC2, HNRNPF, NPL, SLC25A15, SHOC2, ASB1, GATC, PTRHD1, ANKRD40, CCDC88C, COQ8A, TOMM40, SNORA10, PNRC1, FKBP3, RAB23, PCGF2, PDP2, CENPBD1P, SIGLEC10, HAUS8, KDM1A, PDHX,
ACSF2, TRAPPC12, SKP1, C5AR2, BTN2A1, TXNL1, VSIG8, STOM, PKMYT1, VPS26C, ESPNP, RRAGA, LIN7C, FOXJ2, CA14, ERLEC1, ZBED8, CBFB, SUPT3H, RIMKLB, KMT5A, FAR1, ODR4, MIR4257, SELENOV,
PXYLP1, GAB2, TNIP2, SACK1D, UBE2I, PLAAT5, ZBED6, HDAC11, SLC27A1, VSTM5, PDCD5, RTN4R, KLHDC3, CEP170B, TIMM10, GPAM, CSTB, MIR639, BZW1, DNAJB4, GAL3ST3, RAD52, MCIDAS, B2M, SLC38A9,
CASP8, DUS2, SRRT, NAMPT, WRNIP1, MIR4784, AP2M1, ARPC4-TTLL3, MIR3662, CYTH3, PTPRVP, RAC2, PPP1R3E, ZNF792, ANGEL2, SPTAN1, TBCB, NUDCD3, ABHD14B, KIAA0513, TMEM214, CERS2, TRIM6-TRIM34, MIR4767, KMT2D,
VMAC, IQUB, ALG3, COX5A, ENO1, M6PR, KATNAL1, USP31, DLST, KRIT1, BICDL1, RNF111, ICA1, ATG10, LOC100505666, ST6GAL1, MRPL17, C11ORF48, DLG2, LTK, DBI, SESN3, SLC25A13, ZNF747, MICAL3,
CIB1, OSR2, COMMD7, CHMP1B, DEXI, PPIC, LINC00467, CERT1, SLC9B1, CEP83, TNFRSF12A, CDKL3, ENO1-AS1, PLSCR2, BAMBI, COX6C, TMPRSS12, RNF146, CBX1, TMEM14B, TNFRSF10A-DT, SYNRG, ZNF563, ZNF24, RPS6KC1,
NDUFC1, IFRD1, ST7, MALT1, STIP1, TEDC2, H2AC20, SURF1, LOC374443, DHRS3, RASL11B, MTMR12, ASRGL1, ST6GALNAC2, PLK4, PPP4R1, GPR19, ATP2A3, ESPN, MIR17, MIR9-1, ZNF248, FN1, ESYT2, LDLR,
RAD54B, RAB3A, DKC1, IMMP2L, USP2, SERGEF, TENT5C, PDCD6, TAOK2, TSLIG1, SNORA67, TXLNG, ZNF391, KNTC1, YTHDC2, CARHSP1, MRPS27, TMOD3, MARCHF7, PIK3R2, PWWP2B, EPRS1, LPGAT1, ULBP1, FAXC,
KRTCAP3, AP2A1, UBAC1, DNAJC2, SMIM11, ZBTB35, PPARD, DDX5, AVPR2, SLK, SNRPD2, SIRPA, LOC100507377, TPM4, ARHGAP11B, IKZF4, FDXACB1, AVPI1, SARS2, THRSP, ATP2C1, H2AC6, DROSHA, MTCH2, CD300A,
QDPR, FHL3, SNAPC5, PGBD4, ZBTB48, H4C5, SPRED1, SIK2, NUMBL, TMED5, TRIM22, SSR1, WDR31, KRTCAP2, SAMD4B, SLC22A5, PRKCB, CSRP2, INSYN2B, MIR3160-1, TMEM9B, SLC30A4, SERF2, RRS1, PFKM,
FOS, TCOF1, STX7, FSCN1, PRDM15, FABP6, ATP1A1, LEKR1, MIR626, ACOT13, ITSN1, YIPF1, CEP152, TTC7A, IFNAR2, TPH2, MAGIX, TMEM185B, SLC7A8, EFNA4, SNORA64, DDX3X, CCDC162P, TGOLN2, BAGE4,
ARID1A, RAB11A, PI4KB, USP1, MAP4, DNAJB1, ZBTB39, RAB8B, RDH12, PRMT2IP, RPL39L, SESN1, UIMC1, OAS3, TAF1A, ZFC3H1, INTS1, UBQLN2, NUP35, NSUN3, PKN3, EEF1E1, PRRG2, DNMT1, LINC00596,
SEC14L5, CWC27, ZNF292, CDC123, ALG9, FURIN, METTL4, CAMKK2, KCTD15, GFOD3P, DDB1, NPHP4, KGD4, LOC344967, TPI1P2, NADK, KHSRP, NDUFB2, F2RL3, FTCD, COMTD1, DDB2, MAP1S, GPATCH4, XPO1,
CXCR5, TSPAN17, TSC1, PTAR1, ZNF595, CEP95, WDCP, ARL4D, ATMIN, DAB2, TMEM14EP, VSIG10L, PTGR1, ADCY6, PER1, AFDN, ELAVL1, FBXO44, PSMD7, MIR320A, FAM3A, SLC30A5, DOLPP1, ATG5, UCP3,
KDM2B, TAF11, DSCR8, WIPI1, KICS2, NACAD, NSFL1C, TCAIM, WDR26, CXCL5, ORC4, MBLAC1, MIR548H2, TMEM25, HHEX, ZFHX2, GM2A, MUL1, LOC728743, CAPG, LDLRAP1, MTMR9, MTMR2, BCL6, PMM2,
RSRC2, MMACHC, DUSP3, SIX4, HACL2, CREB3L1, LRP8, IDUA, CNOT10, ZNF14, MIR185, DNAH3, FAH, CEP68, CITED2, POGLUT2, EFNA3, ISL2, PRMT6, TBXA2R, CDC25C, RPL18, MRPS26, KDELR2, TAF8,
SDHAP1, GEMIN6, CYB5R5, GCSH, RBM10, NR1D1, SNX9, SRRM1, FCSK, LHFPL2, FGD6, PRORSD1P, TAX1BP1, SMARCA2, PABIR1, TBL1X, SPRYD7, RFX3, IGFBP6, GADD45GIP1, PTPN21, VAV1, UBR1, LRRC32, NEK2,
FBXO30, AGA, THAP6, SELENOS, KCNAB2, HTR5A, UBE2F-SCLY, P4HA1, PRPSAP1, ETF1, PPP2R1A, TMEM238, PLAGL1, CCDC6, KLHL23, LOC100128164, MKRN2, ERBB2, SNORA70B, CDK17, CCNE2, MRTO4, MUCL3, MIR622, CCL24,
NIPA1, LRRC57, BBS4, VCAN, NR1D2, ITFG2, CENPT, SLC7A11, COQ2, MIR4665, TMEM123, DDI2, TSPAN15, CD3G, CLTA, CNKSR3, MIR4716, NR6A1, BBX, IDS, CENPN, TRPM4, NDE1, LDAH, STX4,
MCCC2, DCAKD, LMAN2, RNF157, ING4, RUSC2, MAGEF1, HSPB3, AKNA, BRI3BP, ENTPD5, MIR548B, SNAP23, TRIM3, C4orf33, CDC5L, PREPL, GAS2L1, ARID4B, CERS4, TOMM70, ELK4, HNRNPU, NUDT9, CYB5B,
KTN1, IL2RG, PI4K2B, RTF2, NOSIP, PRKAG1, CCL25, LZIC, TMEM39B, MLLT11, NOL7, PABIR2, IRF2BP1, PSD, TBC1D31, CYRIB, SYNJ2BP-COX16, FAM53B, CIMAP1B, SIRT1, MIR4484, TMC8, DLEU2, ZFAND6, BSN,
DSC2, ZNF175, ATP2A1, DNAJA3, SNTA1, PPP3CC, ABCD4, OR52A5, JMJD6, POMK, NME7, ACVR2A, ZSCAN22, FZD1, LSS, ENDOD1, TUBB2B, NBEAL1, ICE1, PLK1, SPRTN, SNORD55, THAP5, PIH1D1, GPR137,
ZNF428, UVRAG, FKBP1B, VASH1, FABP3, TMCC1, RNF149, ZNF503-AS1, TIMM17B, GPAT3, TNNI3, PPIA, S100A6, PHF10, MIR182, EIF3J, MARCHF5, TFR2, MIR451A, NRROS, MDC1, CDNF, MUM1, MIR3529, DEAF1,
STARD4, PPIH, HOXB6, PMS2, SNX13, TMEM258, TUBGCP4, PITPNM1, POGLUT3, YIPF4, DPH6, CORO7-PAM16, RHOH, SLC36A1, NEURL2, EBP, ARPIN-AP3S2, KCNRG, MRPL46, B4GALT1, NEMF, RNU11, ZSCAN29, CLIP1, COX5B,
MYBPHL, BACH2, PIK3R3, TNFRSF10A, KIFC2, CFAP276, PPP1CB, SUSD1, ACTR3, NNMT, UQCRC2, SELENOI, POC5, SNORA70, KIFBP, SUPT16H, RPS8, MAEA, C1orf74, LOC100130987, TARS1, CCNJ, BCS1L, PCID2, NMU,
TK2, POLR3GL, CKB, AAAS, MAST2, AP4S1, MIA-RAB4B, RERE, PFKFB1, GLI1, SGF29, DYNLT1, BTN1A1, KLC2, CELF1, FBXO28, ATF7, FEM1A, CHN1, EIF2AK1, ABCF2, PGLS, SAXO2, LGALS2, ADAMTS9,
TLE4, ABCG2, CLNS1A, RIOX1, SEZ6L2, TRMT10B, FAM111A, MRPL34, FOXA1, CD33, MTRFR, CDK5RAP3, RAD50, EIF2B5, SDE2, TXN2, IGFBP4, ARRDC2, DCAF17, PHAX, MAD2L1BP, PCYT2, HSD17B10, VEGFB, FCRLB,
TULP2, UCP2, ZNF48, GPR107, BKGD, ACSL1, MIR4734, SLC45A4, COG4, MKRN1, IL11, C19orf73, GXYLT2, DUSP14, SMARCC1, PHF21A, ELK1, SSB, EMP3, STAU2, TADA3, KATNIP, ERV3-1, SP5, PLOD3,
LOXL2, LRRC25, CACNA2D4, EED, G6PC3, MIR345, QTRT1, TUBA1B, CCDC7, THAP8, TMEM38B, LRP1, LKAAEAR1, MIR4657, KCNJ10, MIR4472-2, SDHB, GPN2, LOC100287944, DNAJC24, ENKUR, BTG2, APLP1, PAK4, ZDHHC17,
TRMT44, PI4K2A, CHD2, ABHD3, LIX1L, INF2, BCL9L, B9D2, ARL2BP, FBXO42, MERTK, BIRC2, INHA, E2F8, MAZ, STT3A, GEMIN7, FKRP, POGK, NFKBIB, ZNF441, ARPC1A, FGFRL1, ABI2, PLEKHO2,
STAT5B, PTPN7, RCL1, PPM1B, MSL2, IFT172, MNMIP1, RBM39, THADA, CREBZF, BRD3, TRIM72, FAXDC2, GRPEL2, CRYZ, SLC35D4, MIR18A, THRB, TFPI, ZNF277, GIPC1, MASTL, TOPAZ1, SETX, ZNF8,
PLAGL2, GTF3C2, MYBL1, EBAG9, CNOT11, MYO1F, WBP1L, LRRFIP2, UBE2K, SLC30A6, TBCE, MIR92B, MRPL24, ABHD4, GRAMD1A, CTSC, ZNF689, ABCA11P, LRRC8B, INSIG2, MIR1539, KLHDC1, KLHL18, SEC22A, PKP2,
MTMR4, UBXN4, ZYG11A, BPNT1, LASP1, CORO7, CHCHD5, AP2A2, PRIM1, TM4SF19, CCNT1, GHRL, DNAAF3, PCYT1A, TMED7-TICAM2, DSCR9, ILF3, CTSB, FCRLA, EIF4A2, KIF13A, CISD1, COMP, C2orf76, RAB6A,
P2RY1, IMP3, FOXK2, EIF2B3, NUP85, UPF3B, RPL23A, IFNAR1, TYMSOS, SLC22A4, ZNF576, LDHA, IQGAP2, PRKD2, AMFR, CHST14, RPS6KL1, TELO2, MIR3202-1, JOSD2, ATP5MK, CATSPER4, CNBP, NAA50, CELSR2,
PSMD10, HCG18, CCT6A, SLC22A11, DNM2, DDR2, ATP1B3, ZNF207, UBE4B, ATP8A2, RSL1D1, FXR1, G2E3, TBCA, LOC100505795, ZC3H3, TOPORS, COA6, INAFM1, MOB3C, SNORD18C, NOAZFP, NSD1, TRIP6, SPAG9,
CCDC22, RND2, CBX2, LZTS2, COX7A2, TLCD4-RWDD3, MED21, FTO, CTPS1, RGS5, ACAT1, MRPS17, DMXL1, JUP, PEAK3, LOC652276, KIF1B, MIR4469, HNRNPA3, PRDM10-DT, ADCY3, MIR1306, PTGIR, TMEM181, SIRT5,
PLAT, KIAA0319, SUFU, FAM149B1, MXI1, OTUD6B, TGFB3, YIF1B, HECTD2, GRN, ATP5PB, MPHOSPH8, NUDT3, STXBP1, SLC25A16, TOMM7, SRCAP, ACTG1, AZGP1P1, CENPP, USP45, PHF12, HPS4, MCUB, PSME3,
YARS1, SFT2D3, TTC33, SLC10A7, TATDN3, CZIB, MIR3917, CFAP157, COX16, SNHG10, AGTPBP1, SMYD4, NR1H2, CIMAP1C, NKIRAS2, KCNN1, BCAT1, BAK1, IGFL2, DNAAF10, EEF1E1-BLOC1S5, AGO3, EMC10, DIMT1, NME2,
SMARCA4, NPAS1, CXorf38, CD99P1, TOR2A, NMT2, MEX3C, DYNC2I2, DNAJC3, CHD9, PVR, KIF21B, VPS50, CACNB1, HCG25, HIRIP3, PIK3CA, RAB11FIP3, PPCDC, ZC2HC1C, TTYH2, ATXN7L3, GTF3C4, ZRANB2-AS1, ZUP1,
NOTUM, ME1, KTN1-AS1, WDHD1, LOC100507250, MIR215, LYPD3, ELMOD3, ING2, STIM1, BIVM, POLR3C, HSPA1L, CNPPD1, SYNGR4, INSRR, NMNAT3, NFS1, ZNF32-AS3, LOC643339, YARS2, TFIP11, ARRDC4, EGR3, FBXL22,
MVD, GTF2IRD1, TAF5L, LOC646626, NME1, ELANE, NUP160, KIF2A, DNAJC5, UPP1, PRR12, CDKN2C, DRAXIN, ARHGAP33, SNRPF, TOR1AIP2, POLK, MIR1282, PPP1CC, ANKRD9, POGZ, UPF3A, ZNF37BP, ROMO1, WBP2,
IFT80, CCND2, PYM1, PGRMC2, DHX9, DYNLL1, TNFAIP1, SPC24, SLC2A3, PSMD13, PRECSIT, SENP1, SERTAD1, RSF1, MTMR14, TIGAR, NHLRC3, TMEM268, PSMB2, BCOR, MTMR6, PKLR, SLC35F2, DHX35, CPAP,
TP53I3, GCH1, DGAT2, NDUFS6, ZNF503-AS2, CBX6, WDR62, LIN54, AFMID, KDM3B, JPT1, DLG5, WNT10B, ADAMTSL4, XRN1, TMEM186, GARIN5A, MCRIP1, E2F3, ZBTB41, KREMEN2, RAB3GAP2, MIR4437, PTOV1, MAPK9,
IRGQ, ZNF511, RHPN1-AS1, RNASEH1, MTFP1, TCF7L2, RCSD1, NAPSA, SETDB2, MPC2, HAUS3, MOSPD2, P4HB, GRSF1, PPFIA1, GAL3ST4, KCNE5, POU3F2, CCDC83, ATP11A, FEM1C, GLI3, PACRGL, MIR3193, C10orf53,
USP3, SNRK, DPF3, IPO7, MDM4, ARIH1, STAG2, KAT6A, LRRC37A3, IDH3G, RNF182, PDCL3, ERN1, ROCK1P1, DESI1, MSL3, NDUFB10, SLC19A2, MOAP1, MAX, CTIF, ARL1, GPT2, GCC2, ACAP2,
GATAD1, RNF19B, TEDC1, LINC00265, APPL2, WDFY2, LOC257396, SPTLC1, ABCA2, PRP4K, NFIA, DNAAF6, TATDN1, PPP6R3, NEDD4L, EPHB4, LEPROTL1, TRPS1, STX6
